# primary ovarian insufficiency 17

Organism: Mus musculus
Source: Alliance of Genome Resources disease annotations
Evidence codes: IEA electronic annotation

A primary ovarian insufficiency that is characterized by early cessation of menses after initial menarche, with small ovaries and uterus and that has material basis in homozygous mutation in the XRCC2 gene on chromosome 7q36.

Associated genes (1):
- Xrcc2 (X-ray repair complementing 2): implicated via orthology, IEA based on XRCC2 (Hsa)

Identifier: DOID:0080874
Synonyms: POF17; premature ovarian failure 17
Parent terms: is a primary ovarian insufficiency
